# apoptosis variant WBPhenotype:0000730

Organism: Caenorhabditis elegans
Source: WormEnrichr library Phenotypes WormBase 2018
Set type: genes associated with a phenotype

Genes (188):
xnp-1, tpxl-1, sec-23, nspb-1, T07D10.8, cep-1, sly-1, R05D3.8, ser-3, tbx-33, cct-5, dcr-1, thoc-2, ints-4, fem-3, F10E7.3, dhc-3, cap-1, hel-1, mua-3, lgc-46, Y51A2A.4, let-754, F26C11.3, atad-3,
nspb-3, rnr-1, algn-2, T02H6.3, K06B9.2, crn-5, cdc-26, ints-6, rpoa-2, C16C8.14, cmd-1, nuc-1, F40H6.6, sca-1, C14C11.4, nssp-34, ugt-35, fog-1, egg-1, F59H6.3, plk-1, pmk-3, gld-3, rnr-2, K10F12.6,
mfsd-13.2, nspb-2, Y23H5A.2, cal-6, slc-36.3, K11D12.6, osg-1, ced-9, T01C3.11, vha-19, iff-1, tat-1, cyn-13, pod-1, ugt-34, vha-12, cps-6, bub-1, ify-1, F35C5.3, C56A3.9, nhr-25, F28A10.1, crn-3, nspb-4,
clec-208, abtm-1, rmd-1, etr-1, trpp-3, Y32G9B.1, atp-3, dyn-1, zhit-1, F01G10.9, pap-1, sec-61.A, ZK686.3, pgm-3, snr-1, abl-1, vha-17, vha-4, paa-1, crn-2, sphk-1, pat-10, nhr-112, crn-4, atp-4,
R186.3, ifg-1, vha-10, npp-20, kin-19, rpl-3, etc-1, misc-1, crn-1, vha-1, agef-1, ppk-1, T04A8.7, rfp-1, pcn-1, gfat-2, spk-1, cpb-3, ape-1, ccm-3, hrpr-1, F22G12.3, rad-51, C11E4.6, srlf-35,
oma-1, let-502, Y75B12A.1, nspb-5, knl-2, clec-149, Y54F10AR.1, rpn-6.1, cars-1, sna-3, cct-1, rike-1, arp-11, spcs-1, unc-32, dapk-1, tomm-40, C36A4.4, tat-5, ZC247.1, crn-6, atp-1, vha-9, ced-11, efr-3,
vab-15, pat-3, copd-1, gst-5, R186.8, gla-3, perm-1, rab-5, ZC376.8, cwf-19L2, F21D12.2, C56A3.8, vha-13, scc-2, nhr-181, rad-50, emc-2, let-526, bmk-1, vtip-1, cogc-2, nud-1, erfa-3, C56A3.10, chc-1,
mev-1, gck-1, cct-6, mrps-10, tfg-1, icd-1, syx-5, epi-1, acs-1, F46A8.3, tbg-1, mpz-4, rme-8
